Organism: Homo sapiens
Source: PathWhiz, Enrichment Map gene sets

Genes (30):
ADRA1A ATP1A1 ATP1A2 ATP1A3 ATP1A4 ATP1B1 ATP1B2 ATP1B3 ATP1B4 CACNA1A CACNA2D2 CACNB1 CHRNA4 CHRNB2 DRD1 FXYD2 GRIN1 GRIN2A GRIN3A HTR1A KCND2 KCNIP2 OPRM1 PCSK2 POMC
SCN10A SCN1B SLC6A2 SLC6A3 SLC6A4

Pathway: Oxymorphone Action Pathway
Identifier: PW000418
